CD8 receptor binding (GO:0042610)
Homo sapiens, miEAA, GO Annotations indirect mature

microRNAs (40):
hsa-miR-4670-3p, hsa-miR-6825-5p, hsa-miR-6857-5p, hsa-miR-4510, hsa-miR-6129, hsa-miR-4524a-3p, hsa-miR-6133, hsa-miR-6883-5p, hsa-miR-8060, hsa-miR-4756-3p, hsa-miR-335-5p, hsa-miR-183-5p, hsa-miR-615-3p, hsa-miR-9-5p, hsa-miR-152-5p, hsa-miR-148a-3p, hsa-miR-152-3p, hsa-miR-2110, hsa-miR-3672, hsa-miR-218-5p, hsa-miR-3175, hsa-miR-6854-5p, hsa-miR-628-5p, hsa-miR-509-3p, hsa-miR-148b-3p,
hsa-miR-6864-3p, hsa-miR-6130, hsa-miR-124-3p, hsa-miR-6127, hsa-miR-1249-5p, hsa-miR-450a-2-3p, hsa-miR-767-5p, hsa-miR-6797-5p, hsa-miR-6810-5p, hsa-miR-8082, hsa-miR-4534, hsa-miR-139-3p, hsa-miR-149-3p, hsa-miR-4728-5p, hsa-miR-6785-5p
